# M1 macrophage, Skin

Organism: Homo sapiens
Source: CellMarker 2.0
Tissue: Skin
Condition: normal

Marker genes (9):
- MHCII: experiment (PMID 32269145)
- SIGLEC1 (sialic acid binding Ig like lectin 1): reported as CD169; experiment (PMID 34042322)
- CXCL10 (C-X-C motif chemokine ligand 10): experiment (PMID 33317858)
- IFI27 (interferon alpha inducible protein 27): experiment (PMID 33317858)
- FOS (Fos proto-oncogene, AP-1 transcription factor subunit): experiment (PMID 35013299)
- CXCL9 (C-X-C motif chemokine ligand 9): experiment (PMID 33317858)
- CD38 (CD38 molecule): experiment (PMID 34721382)
- IL1B (interleukin 1 beta): experiment (PMID 35013299)
- S100A8 (S100 calcium binding protein A8): experiment (PMID 35013299)

Cell Ontology: CL:0000863
Papers: Epithelial-Macrophage Crosstalk Initiates Sterile Inflammation in Embryonic Skin. Frontiers in immunology 2021 (PMID 34721382) | Melanoma-specific bcl-2 promotes a protumoral M2-like phenotype by tumor-associated macrophages. Journal for immunotherapy of cancer 2020 (PMID 32269145) | Treatment of granuloma annulare and suppression of proinflammatory cytokine activity with tofacitinib. The Journal of allergy and clinical immunology 2020 (PMID 33317858) | Expansion of Fcγ Receptor IIIa-Positive Macrophages, Ficolin 1-Positive Monocyte-Derived Dendritic Cells, and Plasmacytoid Dendritic Cells Associated With Severe Skin Disease in Systemic Sclerosis. Arthritis & rheumatology (Hoboken, N.J.) 2021 (PMID 34042322) | Single cell transcriptomic landscape of diabetic foot ulcers. Nature communications 2022 (PMID 35013299)
